Curated Gene Ontology annotations of one organism
Evidence codes: IDA direct assay

2 iron, 2 sulfur cluster binding (molecular function, GO:0051537)
- hndA (NADP-reducing hydrogenase subunit HndA): enables, IDA PMID:16731971

hydrogen dehydrogenase (NADP+) activity (molecular function, GO:0050583)
- hndA: enables, IDA PMID:9703971
- hndC (NADP-reducing hydrogenase subunit HndC): enables, IDA PMID:9703971
- hndB (NADP-reducing hydrogenase subunit HndB): enables, IDA PMID:9703971
- hndD (NADP-reducing hydrogenase subunit HndD): enables, IDA PMID:9703971

Organism: Solidesulfovibrio fructosivorans
